Organism: Danio rerio
Source: Gene Ontology annotations
Aspect: molecular function
Evidence codes: IEA electronic annotation

Genes annotated directly (1):
- dph6 (diphthamine biosynthesis 6): enables, IEA

GO term: diphthine-ammonia ligase activity
Catalysis of the reaction: ATP + diphthine + NH4 = ADP + diphthamide + H+ + phosphate.
Identifier: GO:0017178
Parent terms: is a acid-ammonia (or amide) ligase activity
